# CCR7 chemokine receptor binding

Organism: Homo sapiens
Source: Gene Ontology annotations
Aspect: molecular function
Evidence codes: ISS sequence or structural similarity

Binding to a CCR7 chemokine receptor.

Genes annotated directly (2):
- CCL21 (C-C motif chemokine ligand 21): enables, ISS
- CCL19 (C-C motif chemokine ligand 19): enables, ISS

Identifier: GO:0031732
Synonyms: MIP-3 beta receptor binding; type 1 EBV-induced G-protein coupled receptor binding
Parent terms: is a CCR chemokine receptor binding
